ZNF232 (zinc finger protein 232)
Homo sapiens, ChEA3 tissue library, lymphatic

Content: genes co-expressed with the factor in samples of this tissue

Co-expressed genes (300):
MDP1, SAPCD1, RP11-6L6.2, ZNF596, TEX21P, CHMP4A, C10orf143, PAIP2, AC068279.3, TDH, ZNF550, BBOF1, TMEM265, RP3-465N24.5, CDIPTOSP, RP11-475I24.9, HMGB3P20, RP11-111F5.5, BMS1P3, RP13-726E6.2, CTD-2313N18.7, MIPEPP3, CTD-2547E10.6, HCG22, SSUH2,
FAM238A, AC007875.2, VPS11, PGBD4P3, WASHC2FP, WEE2, ENPP7P1, ATE1OSP, NUPR2, CCDC179, HCG27, ZFP90, RP11-106M3.2, AC009120.3, RP11-303G3.6, RP11-885B4.2, POM121L9P, TRPC5OS, RP11-15H20.8, MRPS31P4, GS1-259H13.13, AC096579.13, ALG1L2, RP11-206L10.8, CSPG4P10,
RP11-141C7.2, RP11-453E17.3, CFAP99, RP11-795F19.5, RP11-89K11.1, PAGE2B, RP11-123K3.4, OR7E47P, INCA1, RASA4DP, ZNF518A, ZNF512, NOL12, RP11-402G3.5, RP11-392E22.5, TSSK1B, RP1-302G2.5, FAM90A2P, LINC00680, FIGNL2, SERGEF, LA16C-306E5.2, AC005779.2, SUGT1P1, SMIM2,
TZMP1, FADD, CTB-161M19.2, BMS1, ERVK3-1, PRIM2, RIOX1, HSFY2, PGAM2, FAM236A, RP11-128B16.5, PFN1P4, AC092835.2, SMURF2P1, RP11-27I1.4, OR7E126P, NR2E3, NBPF5P, RP1-172N19.1, RP11-643G16.4, DEFB109B, TTC36, RP11-508N22.9, CTD-2666L21.1, TRIM26BP,
PIGBOS1, ARMH4, KIZ, CASP8AP2, RP3-511B24.5, RP11-343C2.7, ANOS2P, PPP1R2, TRGV1, THTPA, PPP1R2B, FUT4, BMS1P7, LRRC77P, PSPC1P1, RP11-343C2.9, MRPS31P5, RP11-204M4.2, RNASE11, SPDYE18, RPSAP41, RP11-496H1.1, AC097374.2, CATSPERZ, H2BC1,
IDSP1, RP11-113C12.4, ESRRAP2, WASHC2EP, RPL7P42, POLR1H, AC007228.8, LIAT1, ZBTB45P1, GFOD3P, RP11-402G3.3, MRPL46, CD99P1, DEFB109D, BMS1P4, RP11-73B2.6, AC010980.2, ANKRD18CP, RP11-763B22.3, IFT70B, DCP1A, RP11-505K9.4, CDK3, CEP164P1, RPL23AP53,
RP5-937E21.8, PDZK1P1, CXorf51B, ZNF718, RP11-43F13.1, CWC15, RP3-461F17.3, PARGP1, AC010547.9, RNY4P13, HSPA14, RP11-141C7.5, POLR1HASP, RP1-283E3.4, ATG101, LRRC37BP1, MRPL35P3, AC130709.1, NEURL4, TRGV2, RP4-614O4.11, GPS2, GAPDHS, AGAP10P, STPG4,
RP11-756A22.7, ERICH6, AGAP7P, NBDY, SPNS1, ZNF337, POLDIP2, GNRHR, MATN1, RP11-551L14.8, RP4-533D7.3, BMS1P2, GS1-600G8.4, RP11-248C1.3, RP11-262H14.11, ANTXRL, ALX3, TUBA3C, AC092651.1, CST13P, AL450992.6, TMEM191A, AC131097.4, ADPRHL1, NBPF1,
RP11-382B18.5, C16orf82, RP11-192I24.1, RP11-690I21.3, RBM4B, RFX4, RP11-6B6.3, TUBA3E, CSPG4P11, FGF11, SVIL2P, RPS21P4, ADAM7, E2F4, STRIP1, RP11-346J10.2, CAPN3, ZDHHC4, AC004381.8, GLUD1P2, AP002884.2, XX-FW81066F1.2, OR7E38P, ANKRD20A5P, TPTE,
CSNK1G1, RP11-69A21.2, R3HDM2, FAM182B, CH17-478G19.2, LRRC7, CCL27, C6orf47, RP11-108M9.5, ZNF761, PFN1P8, RP13-33H18.1, INHCAP, RFPL3S, AC005154.7, RP11-84A14.6, TSGA10IP, ZNF705EP, AGAP4, GPR79P, RP11-894J14.5, SRP54-AS1, AF011889.5, ADAM6, RP11-77K12.5,
ZNF839, AC093642.5, AC213203.1, RP11-407P15.1, SLC71A3P, EIF4ENIF1, RPL23AP87, PFN1P3, ZFTA, RP11-369J21.13, AAMDC, CSPG4P5, RP11-23J9.6, RP11-295P9.13, ACYP2, RP11-574E24.3, ZNF154, ABHD16A, CCDC150P1, GOLGA8M, ARIH2, HLA-J, RP5-1065J22.4, RP11-1223D19.1, BCORP1,
PARG, STARD5, AC016582.2, PPP1R2P1, UBE2Q2P1, NCOR1P1, RP11-301M17.1, TMEM102, CCDC192, CHFR, RP11-451G4.2, HAUS5, CCDC180, RP3-370M22.8, DNAAF4, SNAPC5, AC090958.5, CBR3, MS4A15, PRPF18, UBE2Q2P2, OBI1, NKAPP1, CCDC196, ZC3H10
